# Breast (part 4 of 4)

Organism: Homo sapiens
Source: Enrichr library Jensen TISSUES
Set type: genes or proteins expressed in a tissue or cell type
Resource: http://tissues.jensenlab.org/

Genes, continued:
SERPINI1, SERTAD2, SERTAD4, SESN2, SESN3, SET, SETBP1, SETD1A, SETD2, SETD3, SETD4, SETD5, SETD6, SETD7, SETD9, SETDB1, SETDB2, SEZ6, SEZ6L2, SF1, SF3A1, SF3A2, SF3A3, SF3B1, SF3B2,
SF3B3, SF3B5, SF3B6, SFMBT1, SFMBT2, SFN, SFPQ, SFR1, SFRP1, SFRP2, SFRP5, SFSWAP, SFT2D1, SFT2D2, SFXN1, SFXN2, SFXN3, SFXN4, SFXN5, SGCA, SGCG, SGCZ, SGF29, SGIP1, SGK1,
SGMS1, SGMS2, SGO1, SGPL1, SGPP1, SGSH, SGSM1, SGSM2, SGSM3, SGTA, SGTB, SH2B2, SH2B3, SH2D1B, SH2D3A, SH2D4A, SH2D4B, SH2D5, SH3BGR, SH3BGRL, SH3BGRL2, SH3BGRL3, SH3BP2, SH3BP5L, SH3D19,
SH3GL1, SH3GL2, SH3GLB1, SH3GLB2, SH3KBP1, SH3PXD2A, SH3PXD2B, SH3RF2, SH3RF3, SH3TC1, SH3TC2, SH3YL1, SHANK1, SHANK3, SHARPIN, SHB, SHC1, SHC2, SHC3, SHCBP1, SHCBP1L, SHE, SHF, SHFL, SHH,
SHISA3, SHISA5, SHISA6, SHISA7, SHISAL1, SHISAL2B, SHKBP1, SHLD1, SHLD2, SHMT1, SHMT2, SHOC2, SHPK, SHPRH, SHQ1, SHROOM3, SHROOM4, SHTN1, SI, SIAE, SIAH1, SIAH2, SIDT1, SIGIRR, SIGLEC10,
SIGLEC5, SIGLEC7, SIGLEC8, SIGLECL1, SIGMAR1, SIK1, SIK2, SIK3, SIKE1, SIL1, SIM1, SIM2, SIN3A, SIN3B, SIPA1, SIPA1L1, SIPA1L2, SIPA1L3, SIRAL1, SIRAL2, SIRPA, SIRPB2, SIRPD, SIRT1, SIRT2,
SIRT3, SIRT4, SIRT5, SIRT7, SIT1, SIX4, SIX5, SKA1, SKA2, SKA3, SKAP1, SKAP2, SKI, SKIC3, SKIC8, SKIDA1, SKIL, SKP1, SKP2, SLAIN1, SLAIN2, SLAMF6, SLAMF9, SLBP, SLC10A1,
SLC10A3, SLC10A6, SLC10A7, SLC11A1, SLC11A2, SLC12A1, SLC12A2, SLC12A3, SLC12A4, SLC12A6, SLC12A7, SLC12A8, SLC13A3, SLC14A2, SLC15A1, SLC15A3, SLC15A4, SLC15A5, SLC16A1, SLC16A12, SLC16A14, SLC16A3, SLC16A4, SLC16A5, SLC16A7,
SLC17A3, SLC17A7, SLC18A2, SLC18A3, SLC18B1, SLC19A2, SLC1A1, SLC1A3, SLC1A4, SLC1A5, SLC1A7, SLC20A1, SLC20A2, SLC22A13, SLC22A14, SLC22A15, SLC22A16, SLC22A23, SLC22A24, SLC22A25, SLC22A3, SLC22A7, SLC23A3, SLC24A2, SLC24A3,
SLC25A1, SLC25A10, SLC25A11, SLC25A12, SLC25A13, SLC25A15, SLC25A16, SLC25A17, SLC25A2, SLC25A20, SLC25A21, SLC25A22, SLC25A23, SLC25A24, SLC25A25, SLC25A26, SLC25A27, SLC25A3, SLC25A30, SLC25A32, SLC25A33, SLC25A38, SLC25A4, SLC25A42, SLC25A5,
SLC25A51, SLC25A52, SLC25A53, SLC25A6, SLC26A1, SLC26A11, SLC26A2, SLC26A8, SLC27A1, SLC27A3, SLC27A4, SLC27A6, SLC28A2, SLC28A3, SLC29A1, SLC29A2, SLC29A3, SLC2A1, SLC2A10, SLC2A12, SLC2A14, SLC2A3, SLC2A5, SLC2A6, SLC2A9,
SLC30A2, SLC30A5, SLC30A6, SLC30A7, SLC30A9, SLC31A1, SLC31A2, SLC33A1, SLC34A1, SLC35A2, SLC35B1, SLC35B2, SLC35B3, SLC35B4, SLC35D2, SLC35E2B, SLC35F1, SLC35F3, SLC35F4, SLC35F5, SLC35F6, SLC35H1, SLC36A1, SLC36A3, SLC36A4,
SLC37A1, SLC37A2, SLC38A1, SLC38A10, SLC38A11, SLC38A12, SLC38A2, SLC38A4, SLC38A5, SLC38A6, SLC38A7, SLC38A9, SLC39A1, SLC39A10, SLC39A13, SLC39A14, SLC39A2, SLC39A3, SLC39A5, SLC39A6, SLC39A8, SLC39A9, SLC3A1, SLC40A1, SLC41A2,
SLC41A3, SLC43A1, SLC43A3, SLC44A3, SLC44A5, SLC45A4, SLC46A3, SLC47A1, SLC47A2, SLC49A3, SLC4A10, SLC4A11, SLC4A1AP, SLC4A2, SLC4A4, SLC4A5, SLC4A7, SLC4A8, SLC4A9, SLC50A1, SLC51A, SLC51B, SLC52A1, SLC52A3, SLC5A1,
SLC5A11, SLC5A12, SLC5A3, SLC5A5, SLC5A6, SLC60A2, SLC66A1, SLC66A1LP, SLC67A2, SLC68A1, SLC6A12, SLC6A13, SLC6A14, SLC6A17, SLC6A20, SLC6A3, SLC6A5, SLC6A6, SLC6A7, SLC6A8, SLC6A9, SLC71A2, SLC7A1, SLC7A10, SLC7A2,
SLC7A3, SLC7A4, SLC7A5, SLC7A6, SLC7A6OS, SLC8A1, SLC8A2, SLC8A3, SLC8B1, SLC9A1, SLC9A2, SLC9A5, SLC9A6, SLC9A7, SLC9A9, SLC9B1, SLC9B2, SLC9D1, SLCO1A2, SLCO2B1, SLCO4A1, SLCO4C1, SLCO6A1, SLF2, SLFN11,
SLFN12L, SLFN14, SLFN5, SLIRP, SLIT2, SLITRK2, SLITRK3, SLITRK4, SLITRK5, SLITRK6, SLK, SLN, SLTM, SLU7, SLURP1, SLX4, SLX4IP, SLX9, SMAD1, SMAD2, SMAD3, SMAD4, SMAD7, SMAD9, SMAGP,
SMAP1, SMAP2, SMARCA1, SMARCA2, SMARCA4, SMARCA5, SMARCAD1, SMARCB1, SMARCC1, SMARCC2, SMARCD1, SMARCE1, SMC1A, SMC3, SMC4, SMC5, SMC6, SMCO3, SMCO4, SMCP, SMCR8, SMDT1, SMG1, SMG6, SMG7,
SMG8, SMG9, SMIM14, SMIM20, SMIM23, SMIM29, SMIM7, SMN2, SMO, SMOC1, SMOC2, SMOX, SMPD1, SMPD2, SMPD4, SMPDL3A, SMPDL3B, SMS, SMTN, SMTNL1, SMTNL2, SMU1, SMYD2, SMYD3, SMYD4,
SMYD5, SNAI1, SNAI2, SNAI3, SNAP23, SNAP29, SNAP47, SNAP91, SNAPC4, SNAPC5, SNAPIN, SNCA, SNCAIP, SNCG, SND1, SNED1, SNF8, SNIP1, SNN, SNORC, SNRK, SNRNP200, SNRNP25, SNRNP27, SNRNP35,
SNRNP40, SNRNP48, SNRNP70, SNRPA, SNRPA1, SNRPC, SNRPD1, SNRPD2, SNRPD3, SNRPG, SNRPN, SNTA1, SNTB1, SNU13, SNUPN, SNW1, SNX1, SNX10, SNX11, SNX12, SNX14, SNX15, SNX16, SNX17, SNX18,
SNX2, SNX20, SNX21, SNX22, SNX27, SNX29, SNX3, SNX30, SNX31, SNX32, SNX33, SNX4, SNX5, SNX6, SNX7, SNX8, SNX9, SOBP, SOCS1, SOCS2, SOCS4, SOCS5, SOCS6, SOD1, SOD2,
SOD3, SON, SORBS1, SORBS2, SORBS3, SORCS3, SORD, SORL1, SOS1, SOS2, SOWAHB, SOWAHC, SOWAHD, SOX11, SOX15, SOX17, SOX2, SOX30, SOX4, SOX6, SOX7, SOX9, SP1, SP100, SP110,
SP2, SP3, SP4, SP6, SPAG16, SPAG17, SPAG5, SPAG7, SPAG9, SPANXB1, SPANXC, SPANXD, SPANXN4, SPARC, SPARCL1, SPART, SPAST, SPATA12, SPATA17, SPATA18, SPATA2, SPATA20, SPATA21, SPATA24, SPATA2L,
SPATA31D1, SPATA31E1, SPATA31F1, SPATA31G1, SPATA31J1, SPATA32, SPATA33, SPATA45, SPATA6, SPATA6L, SPATA7, SPATC1, SPATC1L, SPATS2, SPC25, SPCS1, SPCS2, SPDL1, SPDYC, SPDYE1, SPDYE2, SPDYE3, SPDYE4, SPECC1, SPEF1,
SPEG, SPEM2, SPEN, SPG11, SPG21, SPHK1, SPHKAP, SPIC, SPICE1, SPIDR, SPIN1, SPIN2A, SPIN2B, SPINDOC, SPINK13, SPINT1, SPIRE1, SPIRE2, SPMAP1, SPMAP2, SPMIP10, SPMIP3, SPMIP5, SPMIP7, SPMIP8,
SPMIP9, SPNS1, SPOCK1, SPOCK2, SPON2, SPOP, SPOPL, SPP1, SPPL2A, SPR, SPRED1, SPRING1, SPRY1, SPRY2, SPRY3, SPRY4, SPRYD3, SPRYD7, SPSB1, SPSB3, SPTA1, SPTAN1, SPTB, SPTBN1, SPTBN2,
SPTLC1, SPTLC2, SPTLC3, SPTSSB, SPTY2D1, SPX, SPZ1, SQLE, SQOR, SQSTM1, SRA1, SRARP, SRBD1, SRC, SRCAP, SRCIN1, SRD5A1, SRD5A3, SREBF2, SREK1, SREK1IP1, SRF, SRFBP1, SRGAP2, SRM,
SRMS, SRP19, SRP54, SRP68, SRP72, SRPK1, SRPK2, SRPK3, SRPRB, SRPX, SRPX2, SRR, SRRD, SRRM1, SRRM2, SRRM3, SRRM4, SRRM5, SRRT, SRSF1, SRSF10, SRSF11, SRSF2, SRSF3, SRSF4,
SRSF5, SRSF6, SRSF7, SRSF9, SS18, SS18L1, SS18L2, SSB, SSBP1, SSBP2, SSC5D, SSH2, SSH3, SSMEM1, SSR1, SSR3, SSR4, SSTR1, SSTR2, SSX1, SSX2, SSX2B, SSX2IP, SSX3, SSX4,
SSX5, ST13, ST18, ST3GAL1, ST3GAL2, ST3GAL3, ST3GAL4, ST3GAL5, ST3GAL6, ST6GAL2, ST6GALNAC1, ST6GALNAC4, ST6GALNAC6, ST7, ST7-OT4, ST7L, ST8SIA1, ST8SIA4, ST8SIA5, ST8SIA6, STAB1, STAC, STAC2, STAG1, STAG2,
STAG3, STAM, STAM2, STAMBP, STAMBPL1, STAP1, STAP2, STAR, STARD10, STARD13, STARD3, STARD3NL, STARD4, STARD5, STARD6, STARD7, STARD8, STARD9, STAT1, STAT2, STAT3, STAT4, STAT5A, STAT5B, STAU1,
STAU2, STBD1, STC1, STC2, STEAP1, STEAP2, STEAP3, STEEP1, STIM1, STIM2, STING1, STIP1, STK10, STK11, STK11IP, STK16, STK17A, STK17B, STK26, STK31, STK32A, STK32B, STK32C, STK33, STK35,
STK36, STK38, STK38L, STK39, STK4, STK40, STKLD1, STMN1, STMN4, STN1, STOM, STOML1, STOML2, STOML3, STON2, STOX1, STPG3, STRA13, STRA6, STRADB, STRAP, STRC, STRIP1, STRN, STRN3,
STRN4, STS, STT3A, STT3B, STUB1, STX10, STX11, STX12, STX16, STX17, STX18, STX19, STX2, STX3, STX4, STX5, STX6, STX8, STXBP2, STXBP3, STXBP4, STXBP5, STXBP6, STYK1, STYX,
STYXL1, STYXL2, SUB1, SUCLA2, SUCLG1, SUCLG2, SUCO, SUDS3, SUFU, SUGCT, SUGT1, SULF1, SULF2, SULT1C2, SULT1C3, SULT2A1, SULT2B1, SUMF1, SUMF2, SUMO1, SUMO2, SUMO4, SUN2, SUN3, SUOX,
SUPT16H, SUPT20H, SUPT3H, SUPT4H1, SUPT5H, SUPT6H, SUPT7L, SUPV3L1, SURF1, SURF2, SURF6, SUSD2, SUSD3, SUSD6, SV2A, SV2C, SVEP1, SVIL, SVIP, SVOP, SVOPL, SWAP70, SWI5, SWSAP1, SWT1,
SYAP1, SYCE3, SYCP2L, SYCP3, SYDE1, SYDE2, SYK, SYMPK, SYN1, SYN3, SYNC, SYNCRIP, SYNDIG1L, SYNE1, SYNE2, SYNGR1, SYNGR2, SYNGR4, SYNJ1, SYNJ2, SYNJ2BP, SYNM, SYNPO, SYNPO2, SYNPO2L,
SYNRG, SYPL1, SYPL2, SYT10, SYT14, SYT15, SYT16, SYT17, SYT2, SYT4, SYT5, SYT6, SYT7, SYT9, SYTL1, SYTL2, SYTL3, SYTL4, SYTL5, SYVN1, SZRD1, SZT2, TAAR1, TAB1, TAB3,
TAC1, TACC1, TACC2, TACC3, TACO1, TACR2, TACSTD2, TADA1, TADA2B, TADA3, TAF1, TAF10, TAF12, TAF13, TAF15, TAF1A, TAF1D, TAF4, TAF4B, TAF5, TAF6, TAF6L, TAF7, TAF8, TAF9B,
TAFA2, TAFA5, TAFAZZIN, TAGAP, TAGLN, TALDO1, TAMALIN, TANC1, TANC2, TANGO2, TANGO6, TANK, TAOK1, TAOK2, TAOK3, TAPBPL, TAPT1, TARBP1, TARBP2, TARDBP, TARM1, TARS1, TARS2, TAS1R1, TAS1R3,
TAS2R42, TASOR, TASOR2, TASP1, TATDN1, TATDN2, TATDN3, TAX1BP1, TAX1BP3, TBATA, TBC1D12, TBC1D13, TBC1D14, TBC1D15, TBC1D16, TBC1D19, TBC1D2, TBC1D20, TBC1D21, TBC1D22A, TBC1D22B, TBC1D23, TBC1D24, TBC1D25, TBC1D26,
TBC1D28, TBC1D2B, TBC1D3, TBC1D30, TBC1D31, TBC1D32, TBC1D3B, TBC1D3C, TBC1D3F, TBC1D3H, TBC1D4, TBC1D5, TBC1D7, TBC1D8, TBC1D8B, TBC1D9, TBC1D9B, TBCA, TBCB, TBCC, TBCE, TBCEL, TBCK, TBK1, TBKBP1,
TBL1X, TBL1XR1, TBL1Y, TBL3, TBP, TBPL2, TBR1, TBX10, TBX18, TBX19, TBX2, TBX20, TBX21, TBX22, TBX3, TBX4, TBX5, TBXAS1, TC2N, TCAF2, TCAP, TCEA1, TCEA2, TCEA3, TCEAL1,
TCEAL3, TCEAL4, TCEAL5, TCEAL6, TCEAL7, TCEANC2, TCERG1, TCF12, TCF20, TCF21, TCF23, TCF25, TCF3, TCF4, TCF7, TCF7L2, TCFL5, TCHH, TCHP, TCIM, TCIRG1, TCL1B, TCN1, TCOF1, TCP1,
TCP10L2, TCP11L1, TCP11L2, TCTA, TCTN1, TDG, TDO2, TDRD1, TDRD10, TDRD12, TDRD3, TDRD5, TDRD7, TDRD9, TDRKH, TDRP, TEAD3, TEAD4, TEC, TECPR1, TECR, TECTA, TEDC1, TEDC2, TEF,
TEFM, TEK, TEKT1, TEKT2, TEKT3, TEKT4, TEKTIP1, TELO2, TENM1, TENM2, TENM3, TENT4A, TENT4B, TENT5A, TENT5D, TEP1, TERB1, TERB2, TERF2, TERF2IP, TES, TESC, TESK2, TESMIN, TESPA1,
TET1, TET2, TET3, TEX13B, TEX14, TEX2, TEX22, TEX26, TEX261, TEX29, TEX35, TEX47, TEX55, TEX9, TF, TFAM, TFAP2A, TFAP2B, TFAP2C, TFAP2D, TFAP4, TFB1M, TFB2M, TFDP1, TFDP2,
TFE3, TFEC, TFF2, TFG, TFIP11, TFPI, TFPT, TFR2, TFRC, TGDS, TGFA, TGFB1I1, TGFB3, TGFBI, TGFBR1, TGFBR3, TGFBRAP1, TGIF1, TGIF2LY, TGM2, TGM5, TGM6, TGOLN2, TGS1, THADA,
THAP10, THAP11, THAP12, THAP2, THAP4, THAP5, THAP7, THAP9, THBD, THBS1, THBS2, THBS4, THEM4, THEM5, THEM6, THEMIS2, THG1L, THNSL1, THOC1, THOC2, THOC3, THOC6, THOC7, THOP1, THRA,
THRAP3, THRB, THRSP, THSD1, THSD4, THSD7B, THUMPD1, THUMPD2, THUMPD3, THY1, THYN1, TIA1, TIAM1, TIAM2, TICAM1, TICAM2, TIFA, TIGAR, TIGD1, TIGD3, TIGD4, TIGD6, TIGD7, TIMCC, TIMD4,
TIMELESS, TIMM10, TIMM10B, TIMM13, TIMM17A, TIMM17B, TIMM21, TIMM23B, TIMM29, TIMM44, TIMM50, TIMM8A, TIMM8B, TIMM9, TIMMDC1, TIMP2, TIMP3, TIMP4, TINAG, TINAGL1, TIPARP, TIPE3, TIPIN, TIPRL, TJAP1,
TJP1, TJP2, TJP3, TK1, TK2, TKFC, TKT, TKTL2, TLCD1, TLCD2, TLCD3B, TLCD4, TLDC2, TLE1, TLE3, TLK1, TLN1, TLN2, TLR3, TLR4, TLR5, TLR7, TLR9, TLX2, TLX3,
TM2D2, TM2D3, TM4SF1, TM4SF4, TM6SF1, TM7SF3, TM9SF1, TM9SF2, TM9SF3, TM9SF4, TMA16, TMBIM1, TMBIM6, TMC2, TMC3, TMC4, TMC5, TMC6, TMC7, TMCC1, TMCC2, TMCO1, TMCO4, TMCO6, TMED1,
TMED10, TMED2, TMED3, TMED4, TMED5, TMED6, TMED8, TMED9, TMEFF2, TMEM106B, TMEM106C, TMEM107, TMEM109, TMEM115, TMEM116, TMEM119, TMEM120B, TMEM121, TMEM123, TMEM126A, TMEM126B, TMEM127, TMEM131, TMEM131L, TMEM132B,
TMEM132C, TMEM132E-DT, TMEM134, TMEM138, TMEM139, TMEM140, TMEM143, TMEM144, TMEM14A, TMEM150A, TMEM150B, TMEM151A, TMEM156, TMEM160, TMEM161A, TMEM165, TMEM168, TMEM17, TMEM170B, TMEM175, TMEM176A, TMEM176B, TMEM177, TMEM18, TMEM181,
TMEM182, TMEM184B, TMEM184C, TMEM186, TMEM187, TMEM192, TMEM196, TMEM200A, TMEM200C, TMEM201, TMEM205, TMEM208, TMEM209, TMEM212, TMEM215, TMEM218, TMEM219, TMEM222, TMEM223, TMEM229A, TMEM229B, TMEM230, TMEM231, TMEM232, TMEM233,
TMEM234, TMEM237, TMEM242, TMEM244, TMEM245, TMEM248, TMEM25, TMEM252, TMEM254, TMEM255A, TMEM255B, TMEM258, TMEM259, TMEM26, TMEM260, TMEM263, TMEM266, TMEM268, TMEM273, TMEM35B, TMEM37, TMEM38A, TMEM38B, TMEM39A, TMEM39B,
TMEM40, TMEM41B, TMEM43, TMEM45A, TMEM45B, TMEM47, TMEM50B, TMEM51, TMEM51-AS2, TMEM52, TMEM52B, TMEM59, TMEM61, TMEM62, TMEM63C, TMEM64, TMEM65, TMEM67, TMEM68, TMEM69, TMEM70, TMEM71, TMEM74, TMEM87A, TMEM87B,
TMEM88, TMEM8B, TMEM9, TMEM92, TMEM94, TMEM98, TMEM9B, TMF1, TMIE, TMIGD1, TMLHE, TMOD3, TMPO, TMPPE, TMPRSS11B, TMPRSS11D, TMPRSS11F, TMPRSS12, TMPRSS3, TMPRSS4, TMPRSS7, TMSB15A, TMTC1, TMTC2, TMTC3,
TMTC4, TMUB1, TMUB2, TMX1, TMX2, TMX3, TMX4, TNC, TNFAIP1, TNFAIP2, TNFAIP3, TNFAIP6, TNFRSF10A, TNFRSF10B, TNFRSF10C, TNFRSF11A, TNFRSF11B, TNFRSF12A, TNFRSF13B, TNFRSF14, TNFRSF17, TNFRSF18, TNFRSF1A, TNFRSF1B, TNFRSF21,
TNFRSF9, TNFSF10, TNFSF11, TNFSF12, TNFSF13B, TNFSF14, TNFSF15, TNFSF18, TNFSF4, TNFSF9, TNIK, TNIP1, TNIP2, TNIP3, TNK2, TNKS, TNMD, TNN, TNNI1, TNPO1, TNPO2, TNPO3, TNRC18, TNRC6A, TNS1,
TNS3, TNS4, TOB2, TOGARAM2, TOLLIP, TOM1, TOM1L1, TOMM20, TOMM22, TOMM40, TOMM40L, TOMM5, TOMM6, TOMM70, TOP1, TOP1MT, TOP2A, TOP2B, TOP6BL, TOPAZ1, TOPBP1, TOPORS, TOR1A, TOR1AIP1, TOR1B,
TOR3A, TOR4A, TOX, TOX3, TOX4, TP53, TP53AIP1, TP53BP1, TP53BP2, TP53I11, TP53I3, TP53INP1, TP53RK, TP63, TP73, TPBG, TPCN1, TPCN2, TPD52, TPD52L1, TPD52L2, TPD52L3, TPGS2, TPH1, TPH2,
TPI1, TPK1, TPM1, TPM3, TPM4, TPMT, TPP1, TPP2, TPPP2, TPR, TPRG1, TPRKB, TPRN, TPST1, TPST2, TPT1, TPX2, TRA2B, TRABD, TRABD2A, TRADD, TRAF1, TRAF2, TRAF3IP2, TRAF3IP3,
TRAF4, TRAF6, TRAF7, TRAFD1, TRAIP, TRAK1, TRAK2, TRAM1, TRAM2, TRANK1, TRAP1, TRAPPC1, TRAPPC12, TRAPPC13, TRAPPC14, TRAPPC2, TRAPPC2L, TRAPPC3, TRAPPC4, TRAPPC5, TRAPPC6A, TRAPPC6B, TRAPPC8, TRAPPC9, TRARG1,
TRAT1, TRDMT1, TREM2, TREML2, TREML4, TREX1, TRIAP1, TRIB2, TRIB3, TRIM11, TRIM13, TRIM14, TRIM17, TRIM2, TRIM21, TRIM22, TRIM23, TRIM24, TRIM25, TRIM28, TRIM29, TRIM3, TRIM32, TRIM33, TRIM35,
TRIM38, TRIM41, TRIM42, TRIM43, TRIM44, TRIM46, TRIM47, TRIM49C, TRIM5, TRIM50, TRIM52, TRIM55, TRIM56, TRIM58, TRIM59, TRIM60, TRIM61, TRIM64C, TRIM65, TRIM66, TRIM67, TRIM68, TRIM69, TRIM7, TRIM71,
TRIM73, TRIM8, TRIML1, TRIML2, TRIO, TRIOBP, TRIP11, TRIP12, TRIP13, TRIP4, TRIP6, TRIR, TRIT1, TRMO, TRMT1, TRMT10B, TRMT11, TRMT112, TRMT13, TRMT2A, TRMT5, TRMT6, TRMT61B, TRMT9B, TRMU,
TRNT1, TRO, TROAP, TRPA1, TRPC1, TRPC6, TRPC7, TRPM1, TRPM2, TRPM4, TRPM5, TRPM6, TRPM7, TRPM8, TRPS1, TRPT1, TRPV2, TRPV4, TRPV6, TRRAP, TRUB1, TRUB2, TSACC, TSC1, TSC2,
TSC22D4, TSEN15, TSEN2, TSEN34, TSEN54, TSFM, TSG101, TSGA10, TSGA13, TSHR, TSHZ1, TSHZ2, TSHZ3, TSKS, TSLIG1, TSLIG2, TSLIG3A, TSLIG3B, TSLIG3C, TSN, TSNAX, TSNAXIP1, TSPAN12, TSPAN13, TSPAN14,
TSPAN15, TSPAN19, TSPAN31, TSPAN32, TSPAN33, TSPAN6, TSPAN8, TSPAN9, TSPO, TSPOAP1, TSPYL1, TSPYL2, TSPYL4, TSR1, TSR2, TSR3, TSSC4, TST, TSTD1, TSTD2, TTBK2, TTC1, TTC12, TTC13, TTC14,
TTC16, TTC17, TTC19, TTC21B, TTC22, TTC23, TTC24, TTC27, TTC31, TTC32, TTC33, TTC38, TTC39A, TTC4, TTC5, TTC7A, TTC8, TTC9C, TTF1, TTF2, TTI1, TTI2, TTK, TTLL1, TTLL10,
TTLL11, TTLL12, TTLL13, TTLL2, TTLL4, TTLL5, TTLL6, TTLL7, TTLL8, TTLL9, TTN, TTPAL, TTYH1, TUB, TUBA1A, TUBA1B, TUBA1C, TUBA3C, TUBA3E, TUBA4A, TUBA8, TUBAL3, TUBB1, TUBB2A, TUBB2B,
TUBB3, TUBB4A, TUBB4B, TUBB6, TUBB8, TUBD1, TUBE1, TUBG1, TUBG2, TUBGCP2, TUBGCP4, TUBGCP5, TUBGCP6, TUFM, TUFT1, TULP2, TULP4, TUSC1, TUSC2, TUSC3, TUT4, TUT7, TVP23A, TWIST1, TWNK,
TWSG1, TXLNA, TXLNB, TXLNG, TXN, TXN2, TXNDC11, TXNDC16, TXNDC17, TXNDC5, TXNDC8, TXNDC9, TXNIP, TXNL1, TXNRD1, TXNRD2, TXNRD3, TYK2, TYMP, TYMS, TYMSOS, TYROBP, TYSND1, TYW1, TYW2,
TYW3, TYW5, U2AF1, U2AF1L4, U2AF2, U2SURP, UACA, UAP1L1, UBA1, UBA2, UBA3, UBA5, UBA52, UBAC1, UBAP1, UBAP2, UBAP2L, UBASH3A, UBASH3B, UBB, UBC, UBE2C, UBE2D1, UBE2D2, UBE2D4,
UBE2E1, UBE2E2, UBE2E3, UBE2F, UBE2G1, UBE2H, UBE2I, UBE2J1, UBE2K, UBE2L6, UBE2M, UBE2N, UBE2NL, UBE2QL1, UBE2S, UBE2U, UBE2V2, UBE2W, UBE2Z, UBE3A, UBE3B, UBE3C, UBE3D, UBE4A, UBE4B,
UBFD1, UBL4A, UBL4B, UBL7, UBLCP1, UBOX5, UBQLN1, UBQLN2, UBQLNL, UBR1, UBR2, UBR3, UBR7, UBTD1, UBTD2, UBTF, UBXN1, UBXN10, UBXN11, UBXN4, UBXN6, UBXN7, UCHL3, UCHL5, UCK1,
UCKL1, UCMA, UCN, UCN3, UCP1, UCP2, UCP3, UEVLD, UFC1, UFD1, UFL1, UFM1, UFSP1, UFSP2, UGDH, UGGT1, UGGT2, UGP2, UGT8, UHRF2, UIMC1, ULBP3, ULK2, ULK3, ULK4,
UMODL1-AS1, UMPS, UNC13A, UNC13B, UNC13C, UNC45A, UNC50, UNC5C, UNC5CL, UNC5D, UNC93A, UNC93B1, UNG, UNK, UPF1, UPF3A, UPF3B, UPK1B, UPK3B, UPRT, UQCC1, UQCC3, UQCC4, UQCC5, UQCRB,
UQCRC1, UQCRC2, UQCRFS1, UQCRH, UQCRQ, URAD, URB1, URB2, URGCP, URM1, UROC1, UROD, UROS, USB1, USE1, USF1, USF3, USH1C, USH1G, USO1, USP1, USP10, USP11, USP12, USP13,
USP14, USP15, USP16, USP17L10, USP17L13, USP17L15, USP17L18, USP17L2, USP17L20, USP17L21, USP2, USP20, USP21, USP22, USP24, USP25, USP28, USP29, USP30, USP31, USP32, USP33, USP34, USP37, USP4,
USP40, USP42, USP43, USP44, USP45, USP46, USP47, USP48, USP49, USP5, USP50, USP53, USP54, USP6, USP6NL, USP7, USP8, USP9X, USPL1, UST, UTP11, UTP14A, UTP14C, UTP18, UTP23,
UTP25, UTP3, UTP4, UTP6, UTRN, UTS2, UTS2B, UXS1, UXT, VAC14, VAMP1, VAMP5, VAMP7, VAMP8, VANGL1, VAPA, VAPB, VASH1, VASH2, VASP, VAT1, VAT1L, VAV1, VAV2, VAV3,
VBP1, VCAM1, VCAN, VCF1, VCF2, VCL, VCP, VCPKMT, VDAC1, VDAC2, VDAC3, VEGFA, VEGFD, VENTX, VEPH1, VEZF1, VEZT, VGLL4, VIL1, VILL, VIM, VIP, VIPAS39, VIPR1, VIPR2,
VIRMA, VKORC1, VLDLR, VMA12, VMA21, VMA22, VMO1, VMP1, VNN3P, VPREB3, VPS13A, VPS13C, VPS16, VPS18, VPS25, VPS26A, VPS26B, VPS26C, VPS28, VPS29, VPS33A, VPS35, VPS36, VPS37A, VPS37B,
VPS37C, VPS37D, VPS41, VPS45, VPS4A, VPS4B, VPS50, VPS51, VPS53, VPS8, VPS9D1, VRK1, VRK2, VRK3, VRTN, VSIG1, VSIG2, VSIG4, VSIG8, VSTM1, VSTM2A, VSTM2L, VSTM4, VSTM5, VTA1,
VTCN1, VTI1A, VTI1B, VWA1, VWA2, VWA3A, VWA3B, VWA5A, VWA5B1, VWA5B2, VWA8, VWC2, VWCE, VWDE, VWF, VXN, WAPL, WAS, WASF1, WASF2, WASF3, WASH4P, WASHC2A, WASHC3, WASHC4,
WASHC5, WASL, WBP1, WBP11, WBP1L, WBP4, WDCP, WDFY1, WDFY3, WDFY4, WDHD1, WDPCP, WDR1, WDR11, WDR12, WDR13, WDR18, WDR19, WDR20, WDR24, WDR25, WDR26, WDR27, WDR3, WDR31,
WDR33, WDR35, WDR36, WDR37, WDR38, WDR41, WDR47, WDR48, WDR53, WDR54, WDR55, WDR59, WDR5B, WDR6, WDR62, WDR64, WDR7, WDR72, WDR73, WDR74, WDR75, WDR77, WDR81, WDR83, WDR86,
WDR87, WDR88, WDR89, WDR90, WDR91, WDR93, WDTC1, WEE1, WEE2, WFDC1, WFDC2, WFDC3, WFDC5, WFDC8, WFIKKN1, WFIKKN2, WFS1, WHAMM, WHRN, WIF1, WIPF2, WIPF3, WIPI1, WIZ, WNK1,
WNK2, WNK3, WNT16, WNT2, WNT3A, WNT7A, WNT7B, WNT8A, WNT8B, WNT9A, WNT9B, WRAP53, WRAP73, WRN, WRNIP1, WSB1, WSCD2, WT1, WTAP, WWC1, WWC2, WWC3, WWOX, WWP1, WWP2,
WWTR1, XAF1, XAGE2, XAGE3, XAGE5, XBP1, XIAP, XIRP2, XK, XKR3, XKR4, XKR6, XKR9, XKRX, XPA, XPC, XPNPEP1, XPNPEP2, XPO1, XPO5, XPO6, XPOT, XRCC1, XRCC4, XRCC5,
XRCC6, XRN1, XRN2, XRRA1, XTBD1, XYLB, XYLT1, YAE1, YAF2, YAP1, YARS1, YARS2, YBEY, YBX1, YBX3, YEATS2, YES1, YG018, YI025, YI029, YIF1A, YIF1B, YIPF2, YIPF3, YIPF4,
YIPF6, YIPF7, YJU2, YJU2B, YK004, YK019, YKT6, YLPM1, YME1L1, YO026, YOD1, YPEL1, YPEL2, YPEL3, YPEL4, YPEL5, YQ037, YRDC, YS003, YTHDC1, YTHDC2, YTHDF2, YU007, YWHAB, YWHAE,
YWHAG, YWHAH, YWHAQ, YWHAZ, YY1, YY2, ZACN, ZAP70, ZAR1L, ZBBX, ZBED10P, ZBED11, ZBED2, ZBED4, ZBED5, ZBED8, ZBED8L, ZBTB1, ZBTB10, ZBTB11, ZBTB14, ZBTB17, ZBTB2, ZBTB20, ZBTB21,
ZBTB24, ZBTB25, ZBTB26, ZBTB3, ZBTB32, ZBTB33, ZBTB34, ZBTB35, ZBTB37, ZBTB38, ZBTB39, ZBTB4, ZBTB41, ZBTB44, ZBTB45, ZBTB46, ZBTB48, ZBTB5, ZBTB6, ZBTB7A, ZBTB7B, ZBTB8A, ZC2HC1A, ZC2HC1B, ZC2HC1C,
ZC3H11A, ZC3H11D, ZC3H12A, ZC3H12B, ZC3H12C, ZC3H12D, ZC3H13, ZC3H14, ZC3H15, ZC3H18, ZC3H3, ZC3H4, ZC3H6, ZC3H7A, ZC3H7B, ZC3H8, ZC3HAV1, ZC3HAV1L, ZC3HC1, ZC4H2, ZCCHC14, ZCCHC2, ZCCHC24, ZCCHC3, ZCCHC4,
ZCCHC7, ZCCHC8, ZCCHC9, ZCWPW1, ZCWPW2, ZDBF2, ZDHHC11, ZDHHC11B, ZDHHC12, ZDHHC15, ZDHHC16, ZDHHC17, ZDHHC18, ZDHHC20, ZDHHC23, ZDHHC24, ZDHHC3, ZDHHC5, ZDHHC6, ZDHHC7, ZDHHC8, ZDHHC9, ZEB1, ZEB2, ZFAND1,
ZFAND2A, ZFAND2B, ZFAND4, ZFAND5, ZFAND6, ZFC3H1, ZFHX2, ZFHX3, ZFHX4, ZFP1, ZFP14, ZFP28, ZFP30, ZFP36, ZFP36L1, ZFP36L2, ZFP41, ZFP42, ZFP69B, ZFP90, ZFPL1, ZFPM1, ZFPM2, ZFR, ZFR2,
ZFTRAF1, ZFX, ZFY, ZFYVE1, ZFYVE16, ZFYVE19, ZFYVE21, ZFYVE27, ZFYVE9, ZGLP1, ZGPAT, ZHX2, ZHX3, ZIC1, ZIC3, ZIK1, ZIM3, ZKSCAN1, ZKSCAN3, ZKSCAN4, ZKSCAN5, ZKSCAN7, ZKSCAN8, ZMAT2, ZMAT5,
ZMIZ2, ZMPSTE24, ZMYM2, ZMYM3, ZMYM4, ZMYM5, ZMYND10, ZMYND11, ZMYND19, ZMYND8, ZNF106, ZNF114, ZNF124, ZNF132, ZNF133, ZNF135, ZNF140, ZNF143, ZNF146, ZNF148, ZNF155, ZNF157, ZNF16, ZNF160, ZNF165,
ZNF169, ZNF174, ZNF177, ZNF18, ZNF180, ZNF181, ZNF184, ZNF185, ZNF189, ZNF195, ZNF197, ZNF2, ZNF20, ZNF200, ZNF205, ZNF207, ZNF211, ZNF213, ZNF215, ZNF217, ZNF219, ZNF22, ZNF226, ZNF227, ZNF23,
ZNF232, ZNF233, ZNF236, ZNF239, ZNF24, ZNF248, ZNF25, ZNF250, ZNF251, ZNF263, ZNF266, ZNF267, ZNF268, ZNF274, ZNF275, ZNF276, ZNF277, ZNF280A, ZNF280C, ZNF280D, ZNF282, ZNF287, ZNF292, ZNF296, ZNF3,
ZNF30, ZNF300, ZNF304, ZNF317, ZNF318, ZNF320, ZNF322, ZNF324, ZNF326, ZNF329, ZNF333, ZNF33A, ZNF33B, ZNF34, ZNF341, ZNF343, ZNF345, ZNF346, ZNF347, ZNF35, ZNF354B, ZNF354C, ZNF358, ZNF362, ZNF365,
ZNF366, ZNF367, ZNF37A, ZNF382, ZNF383, ZNF384, ZNF391, ZNF396, ZNF397, ZNF404, ZNF407, ZNF408, ZNF414, ZNF415, ZNF417, ZNF418, ZNF419, ZNF420, ZNF426, ZNF428, ZNF436, ZNF438, ZNF439, ZNF44, ZNF440,
ZNF443, ZNF444, ZNF445, ZNF449, ZNF45, ZNF451, ZNF454, ZNF460, ZNF461, ZNF462, ZNF467, ZNF470, ZNF471, ZNF473, ZNF474, ZNF48, ZNF480, ZNF484, ZNF485, ZNF487, ZNF488, ZNF490, ZNF496, ZNF497, ZNF500,
ZNF501, ZNF502, ZNF503, ZNF507, ZNF511, ZNF512, ZNF512B, ZNF513, ZNF514, ZNF516, ZNF518B, ZNF521, ZNF526, ZNF527, ZNF530, ZNF532, ZNF540, ZNF541, ZNF543, ZNF544, ZNF546, ZNF547, ZNF548, ZNF549, ZNF550,
ZNF552, ZNF555, ZNF557, ZNF559, ZNF565, ZNF566, ZNF567, ZNF569, ZNF570, ZNF573, ZNF575, ZNF577, ZNF579, ZNF580, ZNF581, ZNF582, ZNF583, ZNF584, ZNF587, ZNF592, ZNF593, ZNF596, ZNF598, ZNF599, ZNF606,
ZNF607, ZNF608, ZNF609, ZNF610, ZNF613, ZNF614, ZNF615, ZNF618, ZNF619, ZNF620, ZNF622, ZNF623, ZNF624, ZNF626, ZNF627, ZNF628, ZNF638, ZNF639, ZNF641, ZNF644, ZNF646, ZNF649, ZNF653, ZNF655, ZNF658,
ZNF66, ZNF660, ZNF662, ZNF665, ZNF667, ZNF668, ZNF669, ZNF670, ZNF671, ZNF672, ZNF677, ZNF678, ZNF682, ZNF683, ZNF687, ZNF688, ZNF689, ZNF69, ZNF691, ZNF695, ZNF696, ZNF7, ZNF70, ZNF700, ZNF701,
ZNF703, ZNF704, ZNF706, ZNF707, ZNF709, ZNF71, ZNF710, ZNF711, ZNF717, ZNF74, ZNF740, ZNF747, ZNF749, ZNF750, ZNF75A, ZNF75D, ZNF76, ZNF763, ZNF764, ZNF766, ZNF768, ZNF77, ZNF770, ZNF772, ZNF773,
ZNF774, ZNF776, ZNF777, ZNF778, ZNF780A, ZNF780B, ZNF781, ZNF782, ZNF783, ZNF787, ZNF79, ZNF790, ZNF792, ZNF793, ZNF799, ZNF8, ZNF80, ZNF800, ZNF804A, ZNF804B, ZNF805, ZNF81, ZNF814, ZNF816, ZNF821,
ZNF823, ZNF827, ZNF83, ZNF830, ZNF837, ZNF839, ZNF84, ZNF844, ZNF846, ZNF85, ZNF852, ZNF860, ZNF891, ZNF90, ZNF92, ZNFX1, ZNG1A, ZNG1B, ZNG1E, ZNG1F, ZNHIT1, ZNHIT6, ZNRD2, ZNRF1, ZNRF3,
ZP1, ZP2, ZP3, ZP4, ZPR1, ZRANB1, ZRANB2, ZRANB3, ZRSR2, ZRSR2P1, ZSCAN12, ZSCAN16, ZSCAN18, ZSCAN2, ZSCAN20, ZSCAN21, ZSCAN22, ZSCAN23, ZSCAN29, ZSCAN30, ZSCAN31, ZSCAN32, ZSCAN4, ZSCAN5A, ZSCAN5B,
ZSCAN5C, ZSCAN9, ZSWIM1, ZSWIM2, ZSWIM6, ZSWIM7, ZSWIM8, ZW10, ZWILCH, ZWINT, ZXDA, ZXDB, ZYG11A, ZYX
